oogenesis
Homo sapiens, miEAA, miRPathDB GO Biological process mature

microRNAs (2):
- hsa-miR-6789-5p
- hsa-miR-126-3p
